Dasyurus maculatus: curated Gene Ontology annotations
Source: UniProt-GOA
Evidence codes: ISS sequence or structural similarity

mitochondrial inner membrane (cellular component, GO:0005743)
- MT-CYB (Cytochrome b): located in, ISS
